Organism: Saccharomyces cerevisiae S288C
Source: Alliance of Genome Resources disease annotations
Evidence codes: IEA electronic annotation

Associated genes (11):
- ADP1 (putative ATP-dependent permease ADP1): implicated via orthology, IEA based on ABCG2 (Hsa)
- BAS1 (Bas1p): marker via orthology, IEA based on MYB (Hsa)
- BDF1 (chromatin-binding protein BDF1): implicated via orthology, IEA based on BRD2 (Hsa)
- BDF2 (Bdf2p): implicated via orthology, IEA based on BRD2 (Hsa)
- CBF5 (pseudouridine synthase CBF5): marker via orthology, IEA based on DKC1 (Hsa)
- EST2 (telomerase reverse transcriptase): marker via orthology, IEA based on TERT (Hsa)
- GCY1 (glycerol 2-dehydrogenase (NADP(+)) GCY1): implicated via orthology, IEA based on AKR1C3 (Hsa)
- GRE3 (trifunctional aldehyde reductase/xylose reductase/glucose 1-dehydrogenase (NADP(+))): implicated via orthology, IEA based on AKR1C3 (Hsa)
- RAD3 (TFIIH/NER complex ATP-dependent 5'-3' DNA helicase subunit RAD3): implicated via orthology, IEA based on ERCC2 (Hsa)
- YJR096W (aldo-keto reductase superfamily protein): implicated via orthology, IEA based on AKR1C3 (Hsa)
- YPR1 (trifunctional aldehyde reductase/carbonyl reductase (NADPH)/glucose 1-dehydrogenase (NADP(+)) YPR1): implicated via orthology, IEA based on AKR1C3 (Hsa)

Disease: B-lymphoblastic leukemia/lymphoma
A B-cell acute lymphoblastic leukemia that is characterized by the presence of too many B-cell lymphoblasts in the blood and bone marrow.
Identifier: DOID:0080630
Synonyms: acute pre-B-cell leukemia; B-ALL; B-cell leukemia; B-cell leukemias; B-cell lymphocytic leukemia; B-cell lymphocytic leukemias
Parent terms: is a B-cell acute lymphoblastic leukemia; is a B-cell lymphoma
